postsynaptic membrane
Homo sapiens, Gene Ontology annotations

A specialized area of membrane facing the presynaptic membrane on the tip of the nerve ending and separated from it by a minute cleft (the synaptic cleft). Neurotransmitters cross the synaptic cleft and transmit the signal to the postsynaptic membrane.

Identifier: GO:0045211
Synonyms: post-synaptic membrane
Parent terms: is a synaptic membrane; part of postsynapse
Child terms with annotated genes: extrinsic component of postsynaptic membrane (10); postsynaptic specialization membrane (155)
Aspect: cellular component
Evidence codes: EXP inferred from experiment; IBA biological aspect of ancestor; IDA direct assay; IEA electronic annotation; IMP mutant phenotype; ISS sequence or structural similarity; NAS non-traceable author statement; TAS traceable author statement

Genes annotated directly (43):
- SLC6A20 (solute carrier family 6 member 20): is active in, ISS
- MAGEE1 (MAGE family member E1): located in, IEA; ISS PMID:14623885
- TRPV1 (transient receptor potential cation channel subfamily V member 1): is active in, IEA | located in, ISS; IEA
- GRIN2B (glutamate ionotropic receptor NMDA type subunit 2B): located in, NAS PMID:15317856; TAS PMID:24607229; ISS; IEA
- ADGRL2 (adhesion G protein-coupled receptor L2): is active in, ISS | located in, ISS; IEA
- GABRB3 (gamma-aminobutyric acid type A receptor subunit beta3): is active in, IDA PMID:35355020; IBA | located in, IEA
- GPR158 (G protein-coupled receptor 158): is active in, ISS; IEA | located in, ISS; IEA
- GABBR1 (gamma-aminobutyric acid type B receptor subunit 1): is active in, IEA | located in, ISS; IEA
- DLG4 (discs large MAGUK scaffold protein 4): colocalizes with, IEA | located in, IDA PMID:12151521
- GPHN (gephyrin): is active in, IDA (part of dendritic spine) PMID:25025157; IBA | located in, IDA PMID:26613940; IEA
- CHRNA6 (cholinergic receptor nicotinic alpha 6 subunit): is active in, IBA; IEA | located in, IEA
- NLGN1 (neuroligin 1): located in, TAS PMID:15797875
- SCRIB (scribble planar cell polarity protein): colocalizes with, IDA PMID:15182672; IBA
- CHRNA1 (cholinergic receptor nicotinic alpha 1 subunit): is active in, IBA | located in, NAS PMID:18252226; IEA
- GRM1 (glutamate metabotropic receptor 1): located in, EXP PMID:27276689; IEA
- GRIN1 (glutamate ionotropic receptor NMDA type subunit 1): located in, NAS PMID:15317856; ISS; IEA
- CHRND (cholinergic receptor nicotinic delta subunit): located in, NAS PMID:18252226; IEA
- SHANK3 (SH3 and multiple ankyrin repeat domains 3): colocalizes with, IBA
- COL13A1 (collagen type XIII alpha 1 chain): located in, EXP PMID:26626625; IEA
- LRRC7 (leucine rich repeat containing 7): colocalizes with, IBA
- GABRB2 (gamma-aminobutyric acid type A receptor subunit beta2): is active in, IDA PMID:9464994 | located in, ISS; IEA
- GRIN2C (glutamate ionotropic receptor NMDA type subunit 2C): located in, NAS PMID:15317856; ISS; IEA
- GRIN2D (glutamate ionotropic receptor NMDA type subunit 2D): located in, NAS PMID:15317856; ISS; IEA
- KCND2 (potassium voltage-gated channel subfamily D member 2): is active in, IBA; IEA | located in, ISS; IEA
- GPR179 (G protein-coupled receptor 179): is active in, ISS | located in, ISS; IEA
- DRD1 (dopamine receptor D1): is active in, IDA PMID:24040266; IEA | located in, IEA
- GRIN2A (glutamate ionotropic receptor NMDA type subunit 2A): located in, NAS PMID:15317856; ISS; IEA
- SYNE1 (spectrin repeat containing nuclear envelope protein 1): located in, IDA PMID:10878022
- SHANK2 (SH3 and multiple ankyrin repeat domains 2): colocalizes with, ISS; IBA
- DNM2 (dynamin 2): located in, IDA PMID:11583995
- MUSK (muscle associated receptor tyrosine kinase): located in, EXP PMID:23326516; ISS; IEA
- SHANK1 (SH3 and multiple ankyrin repeat domains 1): colocalizes with, ISS; IBA | located in, ISS; IEA
- IL1RAPL1 (interleukin 1 receptor accessory protein like 1): located in, NAS PMID:21940441
- GABRG2 (gamma-aminobutyric acid type A receptor subunit gamma2): is active in, IDA PMID:2538761 | located in, EXP PMID:2538761; IEA
- DRD2 (dopamine receptor D2): is active in, ISS; IEA | located in, IEA
- CHRNA7 (cholinergic receptor nicotinic alpha 7 subunit): is active in, IDA PMID:21718690; IBA; IEA | located in, IEA; ISS
- GRIA1 (glutamate ionotropic receptor AMPA type subunit 1): is active in, IEA | located in, NAS PMID:17506699; IDA PMID:23739980; IEA
- CNTN2 (contactin 2): is active in, IDA (part of hippocampal formation) PMID:26217189; IMP (part of hippocampal formation) PMID:26217189
- GRIA2 (glutamate ionotropic receptor AMPA type subunit 2): located in, NAS PMID:17506699; EXP PMID:23739980; IEA
- ZC4H2 (zinc finger C4H2-type containing): located in, IDA PMID:23623388; IEA
- GRID1 (glutamate ionotropic receptor delta type subunit 1): is active in, IDA PMID:38060673; IEA | located in, IEA
- GABRA5 (gamma-aminobutyric acid type A receptor subunit alpha5): is active in, IEA | located in, EXP PMID:31056671; IEA
- NLGN2 (neuroligin 2): located in, NAS PMID:10892652; ISS; IEA

Genes annotated directly: located in, IEA (51):
- ADORA1 (adenosine A1 receptor)
- ADORA2A (adenosine A2a receptor)
- ANK1 (ankyrin 1)
- CACNG8 (calcium voltage-gated channel auxiliary subunit gamma 8)
- CADPS2 (calcium dependent secretion activator 2)
- CHRM2 (cholinergic receptor muscarinic 2)
- CHRM3 (cholinergic receptor muscarinic 3)
- CHRM4 (cholinergic receptor muscarinic 4)
- CHRM5 (cholinergic receptor muscarinic 5)
- CHRNA10 (cholinergic receptor nicotinic alpha 10 subunit)
- CHRNA9 (cholinergic receptor nicotinic alpha 9 subunit)
- CHRNB1 (cholinergic receptor nicotinic beta 1 subunit)
- CHRNB2 (cholinergic receptor nicotinic beta 2 subunit)
- CHRNB4 (cholinergic receptor nicotinic beta 4 subunit)
- CHRNE (cholinergic receptor nicotinic epsilon subunit)
- CHRNG (cholinergic receptor nicotinic gamma subunit)
- CNKSR2 (connector enhancer of kinase suppressor of Ras 2)
- DLG2 (discs large MAGUK scaffold protein 2)
- DTNBP1 (dystrobrevin binding protein 1)
- EPHA7 (EPH receptor A7)
- FAIM2 (Fas apoptotic inhibitory molecule 2)
- GABRA4 (gamma-aminobutyric acid type A receptor subunit alpha4)
- GABRE (gamma-aminobutyric acid type A receptor subunit epsilon)
- GABRG1 (gamma-aminobutyric acid type A receptor subunit gamma1)
- GABRG3 (gamma-aminobutyric acid type A receptor subunit gamma3)
- GABRQ (gamma-aminobutyric acid type A receptor subunit theta)
- GRID2IP (Grid2 interacting protein)
- GRIK2 (glutamate ionotropic receptor kainate type subunit 2)
- GRM3 (glutamate metabotropic receptor 3)
- HTR3A (5-hydroxytryptamine receptor 3A)
- HTR3B (5-hydroxytryptamine receptor 3B)
- HTR3C (5-hydroxytryptamine receptor 3C)
- HTR3D (5-hydroxytryptamine receptor 3D)
- HTR3E (5-hydroxytryptamine receptor 3E)
- IQSEC3 (IQ motif and Sec7 domain ArfGEF 3)
- ITGB3 (integrin subunit beta 3)
- LRFN2 (leucine rich repeat and fibronectin type III domain containing 2)
- LRFN3 (leucine rich repeat and fibronectin type III domain containing 3)
- LRRC4 (leucine rich repeat containing 4)
- LRRC4C (leucine rich repeat containing 4C)
- LRRTM1 (leucine rich repeat transmembrane neuronal 1)
- LRRTM2 (leucine rich repeat transmembrane neuronal 2)
- LRRTM3 (leucine rich repeat transmembrane neuronal 3)
- LRRTM4 (leucine rich repeat transmembrane neuronal 4)
- NAPA (NSF attachment protein alpha)
- OPRD1 (opioid receptor delta 1)
- PCDHB13 (protocadherin beta 13)
- SEMA4F (ssemaphorin 4F)
- SHC4 (SHC adaptor protein 4)
- SSPN (sarcospan)
- UTRN (utrophin)

Genes annotated directly: is active in, IBA (14):
- CALY (calcyon neuron specific vesicular protein)
- KCNC3 (potassium voltage-gated channel subfamily C member 3)
- KCNC4 (potassium voltage-gated channel subfamily C member 4)
- KCND1 (potassium voltage-gated channel subfamily D member 1)
- KCND3 (potassium voltage-gated channel subfamily D member 3)
- KCNMA1 (potassium calcium-activated channel subfamily M alpha 1)
- NSG2 (neuronal vesicle trafficking associated 2)
- PRRT1 (proline rich transmembrane protein 1)
- SHISA6 (shisa family member 6)
- SHISA7 (shisa family member 7)
- SHISA8 (shisa family member 8)
- SHISA9 (shisa family member 9)
- SLC8A1 (solute carrier family 8 member A1)
- SLC8A2 (solute carrier family 8 member A2)

Genes annotated directly: is active in, IEA | located in, IEA (5):
CHRM1, GABRR3, P2RX1, PCDH8, RAPSN

Genes annotated directly: is active in, IEA (49):
- EPHA4 (EPH receptor A4)
- CNR2 (cannabinoid receptor 2)
- ADRA2A (adrenoceptor alpha 2A)
- SLC6A11 (solute carrier family 6 member 11)
- GNAO1 (G protein subunit alpha o1)
- SLITRK2 (SLIT and NTRK like family member 2)
- KCNA2 (potassium voltage-gated channel subfamily A member 2)
- NRP1 (neuropilin 1)
- PLXNB1 (plexin B1)
- LPAR1 (lysophosphatidic acid receptor 1)
- ERBB3 (erb-b2 receptor tyrosine kinase 3)
- SLC8A3 (solute carrier family 8 member A3)
- SEMA4D (semaphorin 4D)
- GABRD (gamma-aminobutyric acid type A receptor subunit delta)
- ITGA5 (integrin subunit alpha 5)
- GRM2 (glutamate metabotropic receptor 2)
- SLC6A4 (solute carrier family 6 member 4)
- HCN1 (hyperpolarization activated cyclic nucleotide gated potassium channel 1)
- SYT1 (synaptotagmin 1)
- CTNNB1 (catenin beta 1)
- SLITRK1 (SLIT and NTRK like family member 1)
- FLRT2 (fibronectin leucine rich transmembrane protein 2)
- NRGN (neurogranin)
- OPRK1 (opioid receptor kappa 1)
- RGS7 (regulator of G protein signaling 7)
- SLC6A9 (solute carrier family 6 member 9)
- GRM5 (glutamate metabotropic receptor 5)
- KCNJ2 (potassium inwardly rectifying channel subfamily J member 2)
- TACR1 (tachykinin receptor 1)
- ERBB2 (erb-b2 receptor tyrosine kinase 2)
- DOK7 (docking protein 7)
- EPHB2 (EPH receptor B2)
- PTCH1 (patched 1)
- PCDH17 (protocadherin 17)
- CNTN1 (contactin 1)
- GNB5 (G protein subunit beta 5)
- SLC6A3 (solute carrier family 6 member 3)
- FLRT3 (fibronectin leucine rich transmembrane protein 3)
- SUSD4 (sushi domain containing 4)
- SLC6A6 (solute carrier family 6 member 6)
- RAC1 (Rac family small GTPase 1)
- SLITRK3 (SLIT and NTRK like family member 3)
- ABHD6 (abhydrolase domain containing 6, acylglycerol lipase)
- CLMP (CXADR like cell adhesion molecule)
- CADM1 (cell adhesion molecule 1)
- NAPEPLD (N-acyl phosphatidylethanolamine phospholipase D)
- CACNG5 (calcium voltage-gated channel auxiliary subunit gamma 5)
- HTR2A (5-hydroxytryptamine receptor 2A)
- CACNA1A (calcium voltage-gated channel subunit alpha1 A)

Genes annotated directly: located in, ISS; IEA (48):
ADGRL3 AKAP5 ANK2 ANK3 ARC ASIC1 ATAD1 CBLN1 CLSTN1 CLSTN2 CLSTN3 CNIH2 CNIH3 DAG1 DGKB DMD DNAJA3 FBXO45 FMR1 GABBR2 GABRA1 GABRA2 GABRA3 GABRA6 GABRR1
GABRR2 GRIA3 GRIA4 GRID2 GRIK1 GRIK3 GRIK4 GRIK5 GRIN3A GRIN3B GRIP1 IGSF21 IGSF9B KCNJ4 NECTIN3 P2RY1 PRR7 SRGAP2 SYAP1 TAMALIN TENM2 TMUB1 TRAPPC4

Genes annotated directly: located in, ISS (7):
PDLIM4, F2R, NLGN3, PICALM, ERBB4, GRM7, STRN

Genes annotated directly: is active in, IBA; IEA (4):
DAGLA, KCNC1, NRP2, CSPG5

Genes annotated directly: located in, IEA; ISS (4):
GLRA1, GLRA2, GLRA3, GLRB

Genes annotated directly: is active in, IBA | located in, ISS; IEA (4):
- RPH3A (rabphilin 3A)
- LHFPL4 (LHFPL tetraspan subfamily member 4)
- GABRB1 (gamma-aminobutyric acid type A receptor subunit beta1)
- KCNC2 (potassium voltage-gated channel subfamily C member 2)

Genes annotated directly: is active in, IBA | located in, IEA (11):
- CHRFAM7A (CHRNA7 (exons 5-10) and FAM7A (exons A-E) fusion)
- CHRNA2 (cholinergic receptor nicotinic alpha 2 subunit)
- CHRNA3 (cholinergic receptor nicotinic alpha 3 subunit)
- CHRNA4 (cholinergic receptor nicotinic alpha 4 subunit)
- CHRNA5 (cholinergic receptor nicotinic alpha 5 subunit)
- CHRNB3 (cholinergic receptor nicotinic beta 3 subunit)
- KCNB1 (potassium voltage-gated channel subfamily B member 1)
- KCTD12 (potassium channel tetramerization domain containing 12)
- KCTD16 (potassium channel tetramerization domain containing 16)
- KCTD8 (potassium channel tetramerization domain containing 8)
- NSG1 (neuronal vesicle trafficking associated 1)

Complexes and other annotated entities (6):
- GluA1-GluA2 AMPA receptor complex: located in, NAS PMID:17506699
- NMDA receptor complex, GluN1-GluN2A: located in, NAS PMID:15317856
- NMDA receptor complex, GluN1-GluN2A-GluN2B: located in, NAS PMID:15317856
- NMDA receptor complex, GluN1-GluN2B: located in, NAS PMID:15317856
- NMDA receptor complex, GluN1-GluN2C: located in, NAS PMID:15317856
- NMDA receptor complex, GluN1-GluN2D: located in, NAS PMID:15317856

Further genes annotated to more specific terms (75):
KCNT1, SLC30A1, KCNK2, SORCS3, ABHD17B, EFNB2, NETO1, ANP32E, LRFN5, FARP1, CDH10, RGS7BP, GSG1L, ATP2B2, CRHR1, SYNDIG1, IGSF9, SLC12A5, IQSEC1, CACNG2, RNF10, NOTCH1, LRFN1, SLC16A7, CACNG7,
CSMD2, C1QA, PRRT2, RGS9, DLG3, ACTN2, ELFN2, MKLN1, PTPRO, NLGN4X, ABHD17C, ADGRB3, ADAM22, SLITRK5, LIN7B, DCC, CACNA1C, LRFN4, LIN7A, TMEM240, PPP1R9B, NETO2, PTPRS, CTNNA2, SEMA4C,
VANGL2, VWC2, CACNG4, KCNH1, SIGMAR1, CACNG3, LIN7C, FGF22, DLG1, NTM, ASIC2, C1QC, NLGN4Y, P2RX6, SORCS2, TMEM108, HTR5A, CRKL, ADCY1, PLPPR4, IQSEC2, SEMA4B, STX1A, ABHD17A, LRRC4B
